# T helper 17(Th17) cell, Lung

Organism: Homo sapiens
Source: CellMarker 2.0
Tissue: Lung
Condition: normal

Marker genes (2):
- GPR65 (G protein-coupled receptor 65): experiment (PMID 32112047)
- CCR6 (C-C motif chemokine receptor 6): experiment (PMID 33178221)

Cell Ontology: CL:0000899
Papers: IL-17 production by tissue-resident Mucosal-associated invariant (MAI) T cells is locally induced in children with pneumonia. Mucosal immunology 2020 (PMID 32112047) | T-Cell Hyperactivation and Paralysis in Severe COVID-19 Infection Revealed by Single-Cell Analysis. Frontiers in immunology 2020 (PMID 33178221)
